Organism: Homo sapiens
Source: Gene Ontology annotations
Aspect: molecular function
Evidence codes: IBA biological aspect of ancestor; IEA electronic annotation; ISS sequence or structural similarity; TAS traceable author statement

Genes annotated directly (1):
- GHRL: enables, TAS PMID:16511605; ISS; IBA; IEA

GO term: ghrelin receptor binding
Binding to a ghrelin receptor.
Identifier: GO:0031768
Synonyms: type 1 growth hormone secretagogue GH-releasing peptide receptor binding
Parent terms: is a G protein-coupled receptor binding
